Hoxb4 (homeobox B4) (part 2 of 2)
Mus musculus, UniBind robust binding sites

Method: ChIP-seq peaks with a well-placed motif match, within 1000 bases of a transcription start site; from most of the collection's experiments

Genes with a site, most supported first, continued:
Rapgef1, Slc27a4, Urm1, Zdhhc12, Crat, Ptpa, Cstad, 9330198N18Rik, ENSMUSG00000084143, Fnbp1, ENSMUSG00000090157, ENSMUSG00000050592, Pomt1, ENSMUSG00000086216, Swi5, Golga2, Lcn2, Slc25a25, St6galnac4, Lrsam1, Zbtb43, ENSMUSG00000089596, ENSMUSG00000086904, Gapvd1, Rabepk,
Psmd5, Phf19, Traf1, Stom, Gltd3, Ggta1, Gm43761, Ttll11, Mrrf, Rbm18, Ptgs1, Zbtb6, Lhx2, Gm27197, ENSMUSG00000108210, ENSMUSG00000082508, Nr6a1, Wdr38, ENSMUSG00000085755, Arhgap15, Zeb2, Zeb2os, ENSMUSG00000098566, ENSMUSG00000098367, ENSMUSG00000099117,
Gm13470, ENSMUSG00000082114, Orc4, Mbd5, Epc2, ENSMUSG00000085357, 1700057H21Rik, Nmi, Nr4a2, ENSMUSG00000054181, Cytip, Acvr1, Upp2, Gm13572, Baz2b, ENSMUSG00000086603, Tank, Ifih1, Gca, Scn2a, ENSMUSG00000087043, Klhl23, Ssb, Dync1i2, Slc25a12,
ENSMUSG00000084794, Map3k20, Cdca7, Wipf1, Hoxd8, ENSMUSG00000052371, Hoxd3, ENSMUSG00000100303, ENSMUSG00000086576, Hnrnpa3, Gm24574, Nfe2l2, E030042O20Rik, Ift70b, Plekha3, Sestd1, Itprid2, Dnajc10, Nckap1, Nup35, Zfp804a, Tfpi, Btbd18, Med19, Tmx2,
Gm28635, Slc43a1, Prg3, P2rx3, Or5al6, Or8u9, Or8u8, Or8k3, Or4c117, Or4c124, Or4a69, Or4a77, Or4c10b, Or4c10, Or4c127, Or4c52, Or4c3, Or4b1, ENSMUSG00000091703, Ptprj, Fnbp4, Mtch2, Acp2, ENSMUSG00000086206, Pacsin3,
Arfgap2, Arhgap1, Zfp408, Harbi1, Atg13, Creb3l1, Phf21a, 4631405J19Rik, Prdm11, Alkbh3, ENSMUSG00000075020, Ttc17, 2810002D19Rik, Api5, Iftap, Rag2, Traf6, ENSMUSG00000085417, Gm13996, Abtb2, Nat10, Caprin1, Lmo2, A930018P22Rik, Hipk3,
Cstf3, Tcp11l1, Qser1, Pax6os1, Pax6, Elp4, Immp1l, ENSMUSG00000082066, Kcna4, Lin7c, Lgr4, Or4k51, Or4f6, Nop10, Slc12a6, ENSMUSG00000096764, Emc4, Emc7, Arhgap11a, Dph6, Gm13972, Spred1, Fam98b, Eif2ak4, Bmf,
Pak6, Plcb2, Knstrn, Ivd, Ccdc32, Knl1, Vps18, Exd1, Chp1, Oip5os1, Rtf1, Rpap1, Tyro3, Gm28042, ENSMUSG00000087458, Jmjd7, Ehd4, Tmem87a, Ganc, ENSMUSG00000065083, Tmem62, ENSMUSG00000105465, Ccndbp1, Mapda, Lcmt2,
Zscan29, Mfap1b, ENSMUSG00000081967, Wdr76, Mfap1a, Frmd5, Ctdspl2, Mageb3, Eif3j1, ENSMUSG00000104603, B2m, Terb2, Patl2, Sord, Slc28a2, Slc28a2b, Sqor, Dut, Cep152, Cops2, Galk2, Atp8b4, Hdc, Gm14212, Trpm7,
Blvra, Itpripl1, Snrnp200, 1810024B03Rik, Tmem127, Astl, Bub1, Gm14009, Morrbid, Anapc1, Tmem87b, Zc3h8, Ttl, ENSMUSG00000087151, Polr1b, AI847159, Ckap2l, Gm14023, Gm25703, Sirpa, Snrpb, Vps16, Pced1a, Atrn, ENSMUSG00000085566,
Gfra4, Ap5s1, Mavs, Pank2, Rnf24, Prnp, Prn, Gm14052, Slc23a2, Pcna, ENSMUSG00000087377, Cds2, AU019990, Tmx4, Mkks, Slx4ip, Gm56450, Tasp1, Ndufaf5, Esf1, Dstn, Snx5, Mgme1, Naa20, Cstdc2,
Cst3, Gm14132, 3300002I08Rik, Apmap, Acss1, Abhd12, Nanp, Nsfl1c, Fkbp1a, ENSMUSG00000087433, Fam110a, Scrt2, Mcts2, Tm9sf4, Asxl1, 2500004C02Rik, ENSMUSG00000079001, Mapre1, Cdk5rap1, E2f1, Pxmp4, Raly, Ahcy, ENSMUSG00000109877, Dynlrb1,
Acss2, Gss, ENSMUSG00000085010, Procr, Mmp24os1, Phf20, Sla2, Manbal, Blcap, Ctnnbl1, Bpi, Snhg17, Ppp1r16b, Sack1d, Gm14241, Srsf6, Mybl2, Oser1, ENSMUSG00000099632, Hnf4aos, Serinc3, 0610039K10Rik, Stk4, Ube2c, ENSMUSG00000086453,
Slc12a5, Ncoa5, Elmo2, Trp53rka, Zmynd8, ENSMUSG00000085274, ENSMUSG00000085129, ENSMUSG00000093063, Trp53rkb, Stau1, Gm25878, Gm23201, Gm11475, Cebpb, A530013C23Rik, Gm14321, ENSMUSG00000087684, Adnp, Pfdn4, Gm16796, Rae1, Stx16, Gnasas1, ENSMUSG00000098342, ENSMUSG00000098535,
Prelid3b, Slco4a1, Gid8, Dido1, Arfgap1, Gmeb2, Zgpat, Arfrp1, Tcea2, Rgs19, Zfhx4, Il7, Gm37647, Tpd52, ENSMUSG00000088229, C030034L19Rik, Impa1, E2f5, Rbis, Ca13, Gm37979, Hps3, Gyg1, Ghsr, Fndc3b,
Pld1, Tnik, Rpl22l1, ENSMUSG00000103827, Gm33051, Mynn, Mir7008, Gnb4, Actl6a, Ndufb5, Mrpl47, Dnajc19, Mir1897, Dcun1d1, ENSMUSG00000085655, ENSMUSG00000106096, Acad9, Anxa5, 1810062G17Rik, Mir7009, Hspa4l, Plk4, Mfsd8, Abhd18, Gm2011,
Larp1b, ENSMUSG00000105297, D3Ertd751e, Sclt1, Slc7a11, Elf2, 4930577N17Rik, ENSMUSG00000077420, Mgarp, 5031434O11Rik, Gm38200, ENSMUSG00000104161, Supt20, Spart, Gm26671, Gpr171, ENSMUSG00000036381, P2ry13, Mbnl1, Miso1, Slc33a1, Gm26850, Gmps, ENSMUSG00000103620, Ccnl1,
Gm37305, ENSMUSG00000103641, Rsrc1, Lxn, Mfsd1, Ift80, Smc4, Ppm1l, B3galnt1, Nmd3, Pdcd10, Serpini1, Platr10, Gm37193, Golim4, Gm24150, Rapgef2, Gask1b, ENSMUSG00000102191, Gria2, Ctso, Asic5, Map9, ENSMUSG00000087902, Tmem131l,
ENSMUSG00000103261, Mnd1, ENSMUSG00000074513, Fbxw7, Gatb, ENSMUSG00000085527, Gm26343, Cd1d1, Fcrl1, Lrrc71, Prcc, Mettl25b, Isg20l2, Mef2d, Cct3, Tsacc, Glmp, Smg5, Slc25a44, Mex3a, Ubqln4, Lamtor2, Arhgef2, Khdc4, Gm43714,
Syt11, Fdps, ENSMUSG00000105204, ENSMUSG00000105654, Scamp3, Entrep3, ENSMUSG00000086718, Gba1, Cks1b, Shc1, Pmvk, Kcnn3, Adar, Ltap1, Ubap2l, Gm53012, Rab13, Rps27, Slc39a1, Gatad2b, Ints3, Npr1, Ilf2, Snapin, Chtop,
S100a2, S100a6, S100a8, S100a11, Them4, Tdrkh, ENSMUSG00000097515, Gm42463, Snx27, Selenbp1, Rfx5, Psmd4, Vps72, Tnfaip8l2, Gabpb2, Gm16740, Cdc42se1, Mllt11, Cers2, ENSMUSG00000093424, Ctsk, Golph3l, Gm42671, Ensa, Rprd2,
BC028528, Aph1a, Anp32e, Vps45, Bola1, H2bc21, H2ac20, ENSMUSG00000106431, H3c15, H3c14, Fcgr1, ENSMUSG00000097041, ENSMUSG00000094812, Txnip, ENSMUSG00000087610, Rbm8a, 6330549D23Rik, Ankrd35, Rnf115, Polr3c, Acp6, Chd1l, Gm43075, Prkab2, Gm5544,
Gm42819, Hmgcs2, Gm43121, Igsf3, Gm42941, Atp1a1, Gm43135, Csde1, Nras, Gm43063, ENSMUSG00000104973, Slc16a1, Tafa3, Inka2, Rap1a, ENSMUSG00000074344, Atp5pb, Lrif1, Strip1, ENSMUSG00000078604, Ahcyl1, Csf1, Gstm1, Gm12502, Gstm4,
Gnai3, Atxn7l2, Psma5, ENSMUSG00000085102, Celsr2, Sars1, Tmem167b, Gpsm2, Stxbp3, S1pr1, Gm9889, Dph5, A930005H10Rik, Rtca, Dbt, Ptbp2, Alg14, Gclm, Bcar3, Snora24, ENSMUSG00000104960, Camk2d, C230031I18Rik, Larp7, Zgrf1,
Ap1ar, Gm43653, Enpep, Ints12, Gstcd, Tet2, Gm42567, Gm30648, Mir1895, ENSMUSG00000097911, ENSMUSG00000104530, Cenpe, Bdh2, Ppp3ca, Gm42822, H2az1, ENSMUSG00000105676, Trmt10a, Mttp, Adh5, Gm43724, Tspan5, Rap1gds1, ENSMUSG00000106540, Pdlim5,
Gbp3, Gbp2, Pkn2, Gm43646, 9530052C20Rik, 4930519L02Rik, Lmo4, Gm43240, Bcl10, Dnai3, Spata1, Gng5, ENSMUSG00000048652, Fubp1, Dnajb4, Zzz3, 5730460C07Rik, Cryz, Tyw3, Depdc1a, Wls, Tmem68, Tgs1, Lyn, Sdr16c6,
Bpnt2, Sdcbp, Ca8, Rab2a, Chd7, Asph, Cfap418, ENSMUSG00000106355, Gm11827, Gem, Pdp1, 1700123M08Rik, Runx1t1, Slc26a7, Otud6b, Pip4p2, Tmem64, Osgin2, Pnisr, Coq3, Fbxl4, Mms22l, Manea, Gm11915, Bach2os,
Casp8ap2, Ankrd6, Rngtt, Gm11934, Cnr1, Akirin2, Smim8, Mob3b, C9orf72, ENSMUSG00000084828, Ndufb6, 4930509K18Rik, Aptx, Nfx1, Dcaf12, Dctn3, Atosb, ENSMUSG00000096974, Unc13b, Ccdc107, Gba2, Rgp1, ENSMUSG00000088947, Ccin, Gne,
Rnf38, Zcchc7, Dcaf10, ENSMUSG00000093185, Slc25a51, Shb, Ncbp1, Tstd2, Anp32b, Trim14, Gm16731, Coro2a, Gm568, Col15a1, Tgfbr1, Nr4a3, Zfp189, Mrpl50, Pgap4, Nipsnap3b, Tmem38b, Zfp462, Txn1, Gm12593, Ugcg,
Gm12596, Ptbp3, ENSMUSG00000046145, Hsdl2, Snx30, Prpf4, Cdc26, Hdhd3, Orm1, Gm24234, ENSMUSG00000106523, Gm11751, Megf9, Dmac1, Gm11266, Gm11268, Zdhhc21, Rraga, Haus6, Dennd4c, Rps6, Acer2, Focad, Hacd4, Klhl9,
Gm26566, ENSMUSG00000054351, Mir31, Gm49891, Gm12602, Cdkn2b, Elavl2, Tusc1, ENSMUSG00000085931, Gm12708, Hook1, 9530080O11Rik, ENSMUSG00000085710, Nfia, Tm2d1, ENSMUSG00000088548, Dock7, Atg4c, Pgm1, Gm12702, Gm12798, Pde4b, Sgip1, Dynlt5, Plpp3,
Gm12730, Tmem61, Cyb5rl, Mrpl37, Lrrc42, Ift25, Yipf1, Ndc1, Magoh, Orc1, Prpf38a, Btf3l4, Osbpl9, Ttc39a, Ttc39aos1, Dmrta2, ENSMUSG00000085256, Elavl4, Cmpk1, Gm24045, Stil, Tal1, Faah, Nsun4, ENSMUSG00000028698,
Nasp, Akr1a1, Gm25137, Prdx1, Tesk2, Urod, Hectd3, ENSMUSG00000095676, Rnf220, ENSMUSG00000087228, Eri3, Kdm4a, Svbp, Gm12898, Ppcs, Scmh1, Nfyc, Ppt1, Mfsd2a, Hpcal4, Nt5c1a, Macf1, Ndufs5, Mycbp, Rragc,
Gm12905, Mir697, Cdca8, Airim, Csf3r, Mrps15, Thrap3, Gm25323, Adprs, Ago1, Clspn, Psmb2, AU040320, Ncdn, Sfpq, Zmym6, Tmem35b, Gjb3, Gm12947, Ak2, Bsdc1, Srsf4, Epb41, ENSMUSG00000070717, Oprd1,
ENSMUSG00000077323, Gm28872, Snora44, ENSMUSG00000064949, Snora16a, Snhg12, ENSMUSG00000105911, Phactr4, Med18, Sesn2, Atp5if1, Gm12999, Dnajc8, Ptafr, Ppp1r8, Stx12, Ahdc1, Wasf2, Gpr3, Tmem222, Slc9a1, Mir5122, Nr0b2, Gpatch3, Arid1a,
Rps6ka1, Hmgn2, Sh3bgrl3, Cep85, Pdik1l, Aunip, Tmem50a, Rsrp1, Syf2, Rcan3, Nipal3, Gm13006, Cnr2, Hmgcl, Eloa, ENSMUSG00000059291, Id3, Hnrnpr, Luzp1, C1qb, Zbtb40, Gm13010, Ddost, Pink1, Mir7019,
Mul1, Gm16287, Ubr4, Arhgef10l, Atp13a2, Efhd2, Gm13059, Gm13053, Dhrs3, Eno1, Rere, Dnajc11, Plekhg5, Acot7, Kcnab2, Nphp4, Lrrc47, Tnfrsf14, Pank4, Gnb1, Nadk, Cdk11b, Gm16023, Tmem240, 1500002C15Rik,
Tmem278, Gm16008, Plekhn1, Noc2l, Cyp51, Cldn12, Gtpbp10, Steap1, Dbf4, Slc25a40, Gm37153, Sema3a, Hgf, Gm29254, Phtf2, Tmem60, Rsbn1l, Fam185a, Pmpcb, ENSMUSG00000106269, Srpk2, ENSMUSG00000105987, ENSMUSG00000118576, Hycc1, Klhl7,
Kcnh2, ENSMUSG00000086769, Abcb8, Atg9b, Abcf2, Chpf2, Rheb, Prkag2os2, Prkag2, 1700096K18Rik, Xrcc2, Paxip1, Insig1, Gm26608, Rbm33, Nom1, Gm42450, Gm43386, Il6, Hadha, Hadhb, Mir1960, ENSMUSG00000085099, Tmem214, ENSMUSG00000107201,
Emilin1, Abhd1, Slc5a6, Atraid, Eif2b4, Snx17, Ift172, Slc4a1ap, Supt7l, Gm43660, Mrpl33, Rbks, Babam2, Yes1, Gm43852, Gm2420, Depdc5, Ctbp1, Maea, Uvssa, Fam53a, ENSMUSG00000097271, Gm42965, Nsd2, Nelfa,
Gm25918, Mxd4, Rnf4, Fam193a, Sh3bp2, ENSMUSG00000085166, Htt, Rgs12, Gm43791, Lrpap1, 4930478P22Rik, Acox3, Tada2b, Cfap184, Tbc1d14, Gm42507, Gm24878, Mrfap1, Wfs1, Gm20052, Wdr1, Gm43456, ENSMUSG00000107193, Gm42711, Cpeb2,
Gm7854, Gm43020, Fbxl5, Gm43182, Gm43181, Gm43183, Tapt1, Gm42984, Med28, Lcorl, ENSMUSG00000105459, ENSMUSG00000029089, Dhx15, 9230114K14Rik, Sepsecs, Smim20, Gm40304, Pcdh7, 4932441J04Rik, Gm42639, 5830416I19Rik, Pgm2, Tbc1d1, Gm43721, Klf3,
ENSMUSG00000097640, ENSMUSG00000106205, Tlr1, Klhl5, Lias, Rpl9, Ube2k, Pds5a, Rhoh, Gm43790, Bend4, ENSMUSG00000097840, ENSMUSG00000106832, Atp8a1, Gm5108, Guf1, ENSMUSG00000107291, Gm42569, Atp10d, AU023070, Gm43499, Fryl, Ociad1, Usp46, ENSMUSG00000106735,
Gm6116, Chic2, Pdgfra, Gm42802, Gm18345, Gm43102, Gm28865, Srd5a3, Tmem165, Cep135, ENSMUSG00000072852, Rest, Gm34648, Adgrl3, Cenpc1, ENSMUSG00000106282, Stap1, Gm42465, Cox18, Ankrd17, Gm9958, ENSMUSG00000106863, Cxcl2, Areg, Rchy1,
Thap6, Cdkl2, ENSMUSG00000088949, Nup54, Scarb2, Shroom3, Ccng2, Anxa3, Gm33100, Gm9484, Bmp2k, Antxr2, Gm35394, Hnrnpd, Lin54, Gm15777, Abraxas1, Gm43514, 1700016H13Rik, Gm25721, Aff1, Hsd17b13, Hsd17b11, Mir5619, Gm43545,
Spp1, Gm42793, Gbp11, Tgfbr3, Gm43592, Rpl5, Ccdc18, Tmed5, Idua, Fgfrl1, Golga3, ENSMUSG00000086247, Ankle2, ENSMUSG00000104970, Pole, Fbrsl1, Gm42596, Ddx51, Noc4l, Gm42595, Chek2, Hscb, Gm42778, Gm42780, ENSMUSG00000104538,
Cryba4, Tpst2, ENSMUSG00000104576, Ficd, Sart3, Iscu, Ssh1, Kctd10, Ube3b, 2210016L21Rik, Pop5, Triap1, Gatc, 4930401G09Rik, Gm13832, ENSMUSG00000094377, ENSMUSG00000096243, 1110006O24Rik, Bicdl1, C330018A13Rik, B230112J18Rik, Pebp1, Rpl6, Gm26205, Trafd1,
Gm42020, Naa25, Tmem116, Mapkapk5, Gm42866, Anapc7, Gm43361, Atp2a2, Ift81, Camkk2, Gm43684, Morn3, Rhof, Gm38102, AI480526, Psmd9, Bcl7a, ENSMUSG00000087336, Gm15747, Gm42907, ENSMUSG00000089389, Diablo, Mir7647, Gm42651, Clip1,
Denr, Gm43661, Ogfod2, ENSMUSG00000085433, Arl6ip4, Cdk2ap1, Snrnp35, Atp6v0a2, Ran, Mmp17, Psph, Cct6a, Sumf2, Chchd2, Chchd2l2, Kctd7, Rabgef1, Sbds, Tyw1, Gm43186, Gm42626, Lat2, ENSMUSG00000072573, Mettl27, Abhd11,
Bud23, Dnajc30, Mlxipl, Tbl2, Bcl7b, Pom121, Hip1, Prkrip1, Gm5050, Ift22, 4933404O12Rik, Fis1, Plod3, Znhit1, Trim56, Mir8116, Slc12a9, ENSMUSG00000029720, Fbxo24, Lrch4, Irs3, Agfg2, Mepce, Pilrb1, Zkscan1,
Zscan21, Cops6, Ap4m1, Mcm7, Mblac1, ENSMUSG00000089783, Gm43645, Nxpe5, Lamtor4, Pdgfa, Dnaaf5, ENSMUSG00000086873, Get4, Cox19, Gpr146, C130050O18Rik, Chlsn, Zfand2a, Micall2, ENSMUSG00000087248, Chst12, Lfng, Ttyh3, Gna12, Radil,
Tnrc18, Rnf216, Spdye4b, Rbak, Zfp12, Zdhhc4, ENSMUSG00000089889, Rac1, Fam220a, Smim10l3, Ccz1, ENSMUSG00000093856, Tecpr1, Gm43267, Smurf1, Arpc1b, Zkscan14, Zfp655, Cdk8, Gm15739, Rasl11a, Gtf3a, Mtif3, Polr1d, Pan3,
Slc46a3, Ubl3, ENSMUSG00000087647, 8430423G03Rik, Uspl1, Mm2pr, Brca2, Gm43598, N4bp2l2, ENSMUSG00000097321, Vps50, Bet1, Peg10, C1galt1, Rnps1-ps, A430035B10Rik, Coxfa4, Tmem106b, Samtor, Smim30, 1110019D14Rik, Gm44412, Tfec, Tes, Gm42852,
St7, Wasl, Snd1, Rbm28, Calu, Ahcyl2, Strip2, Mir182, Ube2h, 1700095J07Rik, Tmem209, Ssmem1, ENSMUSG00000086542, Copg2, ENSMUSG00000085321, Klf14, Lncpint, 2210408F21Rik, Gm43154, Chchd3, Exoc4, Gm1401, Slc35b4, Akr1b1, Agbl3,
Cnot4, Trim24, Zc3hav1, Ubn2, Luc7l2, Tbxas1, Parp12, 4930599N23Rik, Mrps33, Or9a4, Trbv2, Trbv5, Trbv10, Trbv12-1, Trbv17, Trbv23, Zyx, Tcaf2, Ezh2, Rny3, Zfp786, Zfp398, Zfp212, Zfp956, Zfp777,
Zfp467, Lrrc61, Gimap6, Gimap5, Gpnmb, Malsu1, Igf2bp3, Tra2a, Osbpl3, Cycs, 5430402O13Rik, Hnrnpa2b1, Cbx3, Snx10, Skap2, Gm44077, Hoxa4, Hoxa5, Hoxa11, ENSMUSG00000098435, ENSMUSG00000098683, ENSMUSG00000098717, ENSMUSG00000098969, Hibadh, ENSMUSG00000081872,
Creb5, ENSMUSG00000087670, Znrf2, Lsm5, Nt5c3, Vmn1r4, Ppm1k, Vmn1r21, Smarcad1, Qrfprl, Tnip3, Ndnf, Gm31520, Mad2l1, Gm25260, Gadd45a, E230016M11Rik, Serbp1, Il12rb2, Gm42889, ENSMUSG00000076530, Igkv10-96, Igkv10-94, Igkc, Rpl34-ps1,
Rmnd5a, Kdm3a, Gm17825, Polr1a, Gm26628, Gm44604, St3gal5, Capg, Retsat, Elmod3, Tgoln1, Suclg1, Aup1, Htra2, ENSMUSG00000079511, Ccdc142, Mrpl53, ENSMUSG00000087578, Wbp1, Gm43890, Stambp, Tex261, Spr-ps1, Cct7, Pradc1,
Alms1, Tprkb, Nat8f1, Timcc, Pcyox1, Tia1, C87436, Gm43936, Gm28720, 1600020E01Rik, Gm44292, Aplf, E230015B07Rik, Gm43904, ENSMUSG00000108120, Rab43, Cnbp, ENSMUSG00000107798, Copg1, Gata2, Ruvbl1, Gm44204, Chchd6, Slc41a3, ENSMUSG00000097693,
1810044D09Rik, Tmem43, Chchd4, Slc6a6, Ccdc174, Gm44712, Nr2c2, Rbsn, Kbtbd8, ENSMUSG00000085413, Eogt, Tmf1, Uba3, Arl6ip5, ENSMUSG00000094510, Foxp1, Gm20705, ENSMUSG00000088699, Gm44045, Gm44439, Il5ra, Setmar, Sumf1, Rad18, Srgap3,
Gm44081, Brpf1, Gm43935, Ogg1, Gm15492, Tada3, Arpc4, Emc3, Fancd2, Tatdn2, Atg7, Pparg, Tsen2, Mkrn2, Raf1, ENSMUSG00000107994, Rpl32, Snora7a, Ift122, Tmcc1, Washc2, 9530062K07Rik, Zfand4, Gm44154, Depp1,
Zfp637, Hnrnpf, Gm43863, ENSMUSG00000093105, Ankrd26, Ccdc77, Gm15856, Gm44148, Slc6a12, Aicda, Gm16556, Gm5112, Clec4a2, Clec4e, Clstn3, Phb2, Emg1, Ptpn6, Grcc10, Rnu7, Lrrc23, Cdca3, Usp5, Mlf2, Ing4,
Gm44597, Chd4, Mir7045, Nop2, Iffo1, Gapdh, Mrpl51, Ncapd2, ENSMUSG00000030337, Tnfrsf1a, Ferry3, Rhno1, Gm44371, Itfg2, Fkbp4, Gm10069, BC035044, Gm43992, Gm44000, Clec2d, 2310001H17Rik, Cd69, Clec12a, Gabarapl1, ENSMUSG00000097675,
Klra2, Gm44182, Smim10l1, Etv6, Gm43982, Gm17088, Gm17089, Lrp6, Dusp16, Crebl2, Cdkn1b, Ddx47, Gm19434, Atf7ip, Gm44140, H2aj, ENSMUSG00000105415, Gm44069, Arhgdib, Strap, Dera, Mgst1, Plekha5, Pyroxd1, C2cd5,
Gm31108, Irag2, Etfrf1, Gm43909, Bhlhe41, Sinhcaf, ENSMUSG00000085355, Gm44920, Ndufa3, Oscar, Tfpt, Prpf31, Cnot3, ENSMUSG00000085039, Tsen34, Mboat7, Rps9, Pira12, Gm15931, Tnnt1, Tmem150b, Kmt5c, Rpl28, Ube2s, Zfp628,
Zfp524, Fiz1, Gm44973, Zfp865, Zfp444, Gm45069, Zfp667, ENSMUSG00000109080, Zfp582, Zfp78, Clcn4, Mir5620, Zfp551, Zfp606, Zfp110, Rps5, Zfp324, Zbtb45, Bicra, Napa, Kptn, Bbc3, Zc3h4, Gm24708, Dact3,
9330104G04Rik, Gng8, ENSMUSG00000108807, Psg18, Sympk, Foxa3, Fbxo46, Eml2, Opa3, Vasp, Fosb, Ppp1r13l, Ercc2, Trappc6a, Bloc1s3, Clasrp, Clptm1, Apoc2, Tomm40, Lncob1, Nectin2, Gm16174, Zfp180, Zfp108, Zfp61,
ENSMUSG00000118562, ENSMUSG00000088354, Plaur, Irgq, Gm53033, Pinlyp, Xrcc1, Gm44970, Mir7048, Cic, Megf8, 4732471J01Rik, Lipe, B3gnt8, Ccdc97, Hnrnpul1, Egln2, Snrpa, Actmap, Gm44641, Shkbp1, Gm20479, Sptbn4, Blvrb, Sertad1,
ENSMUSG00000087371, Hipk4, Akt2, Ttc9b, Zfp59, Fbl, ENSMUSG00000109015, Eid2b, Zfp36, Paf1, Med29, Hnrnpl, Gm44702, Gm44699, Actn4, Fam98c, ENSMUSG00000099098, Ggn, Psmd8, Ppp1r14a, Zfp74, ENSMUSG00000063623, Zfp568, Gm26920, Zfp566,
Zfp260, Cox7a1, Capns1, Alkbh6, Nfkbid, Prodh2, Arhgap33, Hspb6, Proser3, Mir9769, Rbm42, Ffar2, Fxyd5, Gm10640, Gramd1a, Gm12758, ENSMUSG00000108737, Kctd15, Cebpg, Rhpn2, Cep89, Faap24, Tdrd12, Dpy19l3, Zfp507,
E130304I02Rik, Gm37452, Plekhf1, Pop4, Gm28453, Zfp939, ENSMUSG00000046372, AI987944, Gm17102, AW146154, Gm20449, 2610021A01Rik, Zfp141, Zfp715, Cd33, Zfp719, Emc10, Garin5a, Nr1h2, Vrk3, Zfp473, Akt1s1, Tbc1d17, Mir707, Pnkp,
ENSMUSG00000109111, Gm15545, Prmt1, Irf3, Bcl2l12, Rras, Rpl13a, Pih1d1, Aldh16a1, Mir7055, Kash5, Cd37, Snrnp70, Kcna7, Nucb1, Plekha4, Ppp1r15a, Bcat2, ENSMUSG00000109632, Sphk2, Rpl18, ENSMUSG00000003271, ENSMUSG00000109602, Tmem143, Syngr4,
Sergef, Gtf2h1, Hps5, Ldha, Gm45737, Misfa, Gm45085, Zdhhc13, E2f8, Nav2, Fancf, Gas2, Svip, Tubgcp5, Gm44616, Nipa2, ENSMUSG00000087178, Gm19187, Gm44936, Gm27252, Klf13, Gm32633, Chsy1, Gm44752, Lrrk1,
Adamts17, Gm44668, Lrrc28, ENSMUSG00000086628, ENSMUSG00000094854, Arrdc4, Gm36633, 1700011C11Rik, Gm44686, Chd2, Chaserr, Gm44734, Gm44738, ENSMUSG00000069196, Akap13, Gm44835, Mir7-2, Zfp710, Gm21057, Gm45206, Ngrn, Vps33b, Hddc3, Man2a2, Blm,
Gm15880, Zscan2, Sec11a, Gm44899, Zfp592, Alpk3, Platr32, Ndufs6b, Gm10160, Tm6sf1, Gm32850, Gm45056, Gm44826, Zfand6, 2610206C17Rik, Or6f1, Rab38, Fzd4, Hikeshi, Gm44860, Gm44861, Picalm, 2310010J17Rik, Gm45220, Crebzf,
Tmem126a, Gm44907, Tmem126b, Pcf11, Rab30, ENSMUSG00000074024, Ddias, Prcp, Fam181b, ENSMUSG00000054061, Tenm4, Gm15413, C230038L03Rik, Nars2, Alg8, Kctd14, Ints4, Acer3, Gm44507, ENSMUSG00000109149, Uvrag, Gm45185, Gm18943, Arrb1, ENSMUSG00000053360,
Xrra1, Spcs2, ENSMUSG00000108985, Kcne3, Gm34821, Ppme1, C2cd3, Ucp2, Gm44648, Mrpl48, P2ry2, ENSMUSG00000109171, Arap1, ENSMUSG00000110239, Clpb, Inppl1, ENSMUSG00000073985, Anapc15, Gm45312, Il18bp, Pgap2, Nup98, Rhog, Or52s1, Olfm5,
Or52h1, Trim12c, ENSMUSG00000052749, Smpd1, ENSMUSG00000081911, Tpp1, Or2ag13, Eif3f, Lmo1, Rpl27a, Akip1, Dennd5a, Zfp143, ENSMUSG00000073867, Wee1, Swap70, Zbed5-ps, Usp47, Gm45614, Rras2, ENSMUSG00000030664, Sox6, Nucb2, Rps15a, Coq7,
Ccp110, Vps35l, ENSMUSG00000108979, Thumpd1, Lyrm1, Eef2k, Polr3e, Slc68a2, Cdr2, Mettl9, ENSMUSG00000053358, ENSMUSG00000108697, 1700025J12Rik, 4933432K03Rik, Dctn5, Palb2, Plk1, ENSMUSG00000086942, Tnrc6a, Arhgap17, Il4ra, Spns1, Nfatc2ip, Gm45141, Sh2b1,
Eif3c, Gm25579, Cln3, Apobr, Coro1a, Ypel3, ENSMUSG00000055323, Ppp4c, Fimp1, Gm44854, Ino80e, Hirip3, Mvp, Pagr1a, Pagr1b, ENSMUSG00000064429, Cd2bp2, Mylpf, Tbc1d10b, Dctpp1, ENSMUSG00000108760, Zfp747, Zfp764l1, Zfp689, B130055M24Rik,
Prr14, Fbrs, Zfp629, Bcl7c, Mir762, Stx4a, Gm21974, Vkorc1, Kat8, Prss36, ENSMUSG00000108578, Rgs10, Tial1, Bag3, Gm44674, Mcmbp, Sec23ip, Gm44672, Ate1, Gm44647, Nsmce4a, Pstk, Acadsb, Ikzf5, Hmx2,
Bub3, Gm10584, Gm15582, Abraxas2, Edrf1, Ptpre, Mki67, Ebf3, Ppp2r2d, Mapk1ip1, Inpp5a, Nkx6-2, Gm16201, Mir202, ENSMUSG00000085354, Mir7686, Echs1, Or12j3, Scgb1c1, C330022C24Rik, Ifitm2, Gm45717, Hras, Lrrc56, Rassf7,
Phrf1, Taldo1, Pnpla2, Cd151, Gm10575, Tspan4, Polr2l, Tollip, ENSMUSG00000109936, Ctsd, Tnni2, Lsp1, Tspan32, Kcnq1ot1, Phlda2, Nap1l4, Tnfrsf22, Fadd, Fgf15, Tpcn2, Arhgef18, Xab2, Pet100, Retn, Fcor,
Gm39121, Trappc5, Gm45231, ENSMUSG00000089956, ENSMUSG00000074482, Evi5l, Map2k7, Gm49320, Elavl1, Gm7461, Gm6410, Shcbp1, Efnb2, ENSMUSG00000040467, ENSMUSG00000109551, Lig4, Irs2, Naxd, Cars2, Ing1, Gm45592, Mcf2l, F10, Cul4a, Pcid2,
Rasa3, Cdc16, Champ1, Coprs, Fbxo25, Cln8, BB014433, Mcph1, Gm45770, Gm22551, Xkr5, Gm21769, 6820431F20Rik, Gm20797, Atp7b, Alg11, Nek3, Ckap2, Vps36, Smim19, Slc20a2, Vdac3, Gm45412, Adam9, Tm2d2,
Plekha2, ENSMUSG00000110148, Tacc1, Nsd3, Ddhd2, Gm17484, Ash2l, Gm45411, Rnf170, Hook3, Gm45692, ENSMUSG00000087981, Zfp703, ENSMUSG00000109603, Plpbp, ENSMUSG00000091154, Gm45267, Gm45266, Tti2, Snord13, Nrg1, Ppp2cb, Ubxn8, Gsr, Gtf2e2,
ENSMUSG00000049476, Rbpms, Dctn6, Dusp4, Eri1, Gm38414, Lonrf1, Vps37a, Cnot7, Pdgfrl, B430010I23Rik, ENSMUSG00000085672, Fat1, ENSMUSG00000110409, ENSMUSG00000088629, Cenpu, Casp3, Primpol, Ing2, ENSMUSG00000074357, Cdkn2aip, Wwc2, ENSMUSG00000109697, Sap30, 2500002B13Rik,
Hmgb2, Gm45360, Mfap3l, ENSMUSG00000109930, Clcn3, Gm7432, Cbr4, Msmo1, Naf1, Nat3, Psd3, Csgalnact1, Ints10, Zfp781a, Zfp869, Zfp866, Gm20422, Lpar2, Yjefn3, Tmem161a, Armc6, Sugp2, Kxd1, Ssbp4, Gm45546,
Lsm4, Pik3r2, ENSMUSG00000100691, Rpl18a, Use1, Mrpl34, Dda1, Mvb12a, Fcho1, Zfp961, Tpm4, Ap1m1, Calr3, 1700030K09Rik, Cherp, Slc35e1, ENSMUSG00000097000, Med26, ENSMUSG00000093276, F2rl3, Hmgxb4, Gm5353, Nr3c2, ENSMUSG00000074235, Prmt9,
Gm45286, Rbmxl1, Slc10a7, Zfp827, Smad1, Otud4, Anapc10, Abce1, Smarca5, Inpp4b, Il15, Tbc1d9, ENSMUSG00000074228, Elmod2, Ddx39a, Adgre5, Gm45778, Rfx1, C330011M18Rik, Zswim4, D8Ertd738e, Mri1, Yju2b, Trmt1, Gadd45gip1,
Rad23a, Farsa, Rnaseh2a, Get3, Tnpo2, Fbxw9, A230103J11Rik, Dhps, Wdr83, Wdr83os, Man2b1, Mylk3, Dnaja2, Neto2, Mir8109, Itfg1, Phkb, Siah1a, ENSMUSG00000074178, N4bp1, ENSMUSG00000098534, Gm27168, Cnep1r1, Adcy7, Gm45497,
Cyld, Gm17910, Gm45640, Gm45643, Rbl2, Rpgrip1l, Fto, Gm45332, Crnde, Lpcat2, ENSMUSG00000109669, Amfr, Nudt21, Ogfod1, Mt2, Psme3ip1, Rspry1, Arl2bp, Ciapin1, Coq9, Adgrg5, Adgrg1, Katnb1, Gm45854, Csnk2a2,
Gins3, Slc38a7, Got2, Cklf, Cmtm2a, Ciao2b, Gm45782, B3gnt9, Matcap1, ENSMUSG00000110611, Atp6v0d1, ENSMUSG00000104168, Ripor1, Ctcf, Agrp, Gm5914, Enkd1, 4933405L10Rik, Cenpt, Nutf2, ENSMUSG00000110586, Pskh1, Dus2, Ddx28, Nfatc3,
Pla2g15, Slc7a6os, Prmt7, Tango6, Chtf8, Vps4a, Gm16208, Zfhx3, Txnl4b, Dhx38, Hp, Dhodh, Pkd1l3, Ist1, Ap1g1, Cmtr2, Cog4, Sf3b3, Ddx19a, Glg1, Mir1957b, Wdr59, Zfp1, Bcar1, Gabarapl2,
Mon1b, Clec3a, Wwox, Maf, Atmin, Pkd1l2, Cmip, Mir7078, Mphosph6, ENSMUSG00000074065, Osgin1, Klhl36, Gm15684, Zdhhc7, A130014A01Rik, Gm38379, A330074K22Rik, Gse1, Mir7687, 1700016A09Rik, ENSMUSG00000104484, Map1lc3b, Gm20406, ENSMUSG00000097812, Banp,
Gm27011, Mir7237, Zc3h18, Cyba, Mvd, Snai3, Piezo1, Cdt1, ENSMUSG00000110523, Gm45743, Ankrd11, 2810013P06Rik, Spg7, Cpne7, Fanca, Def8, Ccsap, Nup133, Gm45890, Taf5l, 2310022B05Rik, Fsaf1, Gnpat, Egln1, Sipa1l2,
Pcnx2, Gm45805, ENSMUSG00000110498, Gm31718, Rbm34, ENSMUSG00000075864, Gm45746, Itgb1, Alkbh8, Cwf19l2, Casp1, Mmp8, Mmp27, Birc2, Birc3, Jrkl, Maml2, Gm17571, Cep57, Sesn3, Mre11a, Ankrd49, Cep295, Gm5119, Zfp317,
Zfp426, Zfp846, Fbxl12, Ubl5, Mrpl4, Icam4, Tyk2, Pde4a, ENSMUSG00000111812, Mir1946b, Spc24, Angptl8, Plppr2, Prkcsh, Odad3, Elof1, ENSMUSG00000111856, Zfp810, Bbs9, Gm1110, Gm48796, Zbtb44, ENSMUSG00000097701, Nfrkb, Gm31408,
Arhgap32, Gm38292, Gm27201, Gm37474, Srpra, Foxred1, ENSMUSG00000066771, Hyls1, Pate2, Chek1, Tmem218, Slc37a2, Gm48081, Robo3, Msantd2, Or8g2, Zfp202, Hspa8, Mir100hg, ENSMUSG00000111462, Sc5d, Gm36435, Tbcel, Oaf, D630033O11Rik,
Usp2, ENSMUSG00000111415, Rnf26, Gm26737, Gm49380, Hinfp, Dpagt1, Slc37a4, Cenatac, ENSMUSG00000060380, Ube4a, Pafah1b2, Sik3, 4930448E22Rik, Cadm1, Nxpe4, Gm5617, Rbm7, Zbtb16, Ncam1, Plet1, Bco2, Il18, Dixdc1, Fdxacb1,
Cfap68, Alg9, Btg4, Gm47828, Arhgap20, Fdx1, Rdx, Zc3h12c, Ddx10, Npat, Atm, Sh2d7, Fbxo22, ENSMUSG00000097111, Gm37842, Gm47237, Snupn, Commd4, Prmt2ip, Ppcdc, Cox5a, Cyp1a1, Clk3, Gm17231, Arid3b,
Ubl7, Cyp11a1, Nptn, Gm47271, Celf6, Parp6, Pkm, Gm5122, ENSMUSG00000111180, Tle3, ENSMUSG00000074256, Anp32a, Fem1b, Pias1, Map2k5, Smad6, Tipin, ENSMUSG00000104953, Dennd4a, ENSMUSG00000095892, Clpx, Pif1, Zfp609, Gm55596, Csnk1g1,
Trip4, Ppib, Snx1, Ciao2a, Herc1, Fbxl22, Usp3, Aph1b, Rps27l, Gm47047, Vps13c, Mindy2, Gm10642, ENSMUSG00000111631, Aqp9, Tcf12, ENSMUSG00000098959, Prtg, Pigb, Pigbos1, Rab27a, Gm38215, Myo5a, ENSMUSG00000109032, Tmod3,
5730403I07Rik, Gm47795, ENSMUSG00000065037, C920006O11Rik, Gsta4, Mto1, Gm17324, Eef1a1, Slc17a5, ENSMUSG00000111827, Myo6, Irak1bp1, Phip, Gm2109, ENSMUSG00000111757, Gm36927, Ibtk, ENSMUSG00000103715, Cyb5r4, Snx14, Syncrip, ENSMUSG00000094179, ENSMUSG00000094263, Snhg5, Tmed3,
4930524O08Rik, Plscr1, Dipk2a, Slc9a9, Atr, 1700065D16Rik, Tfdp2, Atp1b3, Rasa2, Zbtb38, Nmnat3, Rbp2, Mrps22, Faim, Nck1, Stag1, Pccb, Nudt16, Atp2c1, Wdr82, Poc1a, Dcaf1, Cish, Rassf1, Hyal2,
Gm9917, Rbm5, Rbm6, Gm23856, Gm20661, Gmppb, Gpx1, Gm37401, Usp19, Qars1, Ndufaf3, ENSMUSG00000103103, Dalrd3, Slc25a20, Ip6k2, Celsr3, Gm37714, ENSMUSG00000103785, Uqcrc1, Trex1, ENSMUSG00000025646, Cdc25a, Smarcc1, Kif9, Klhl18,
Lrrfip2, Mlh1, Epm2aip1, Arpp21, Fbxl2, Ccr4, ENSMUSG00000052724, Cmtm8, Tgfbr2, D730003K21Rik, Gm33460, Gm45897, Ctdspl, Gm2415, Gm16295, Plcd1, Slc22a14, Exog, 4930516B21Rik, 5830454E08Rik, ENSMUSG00000110730, Ss18l2, Gm47113, Ano10, Abhd5,
Zfp445, Tmem158, Sacm1l, Ccr9, Slc6a20a, Gm17200, Lztfl1, ENSMUSG00000091661, Ccr1, Ccr1l1, Flicr, Ppp1r3f, Wdr45, Gm45208, Gripap1, Otud5, Slc35a2, Pqbp1, Timm17b, Suv39h1, Was, Wdr13, Rbm3, Rbm3os, Ebp,
Ftsj1, Xk, Rpgr, Atp6ap2, Ddx3x, Gpr34, ENSMUSG00000093217, Gm5383, Gm14636, ENSMUSG00000082855, Uba1, Cdk16, Araf, Cfp, Elk1, Uxt, A230072C01Rik, Wdr44, Akap17b, Slc25a5, Steep1, Rpl39, Upf3b, Lamp2, C1galt1c1,
Gm16383, ENSMUSG00000082005, Stag2, Gm37564, Xpnpep2, Sash3, Utp14a, Aifm1, Slc25a14, Gpr119, Rap2c, Mir351, Mir503hg, Pabir2, Mospd1, Ints6l, Mmgt1, Arhgef6, Rbmx, Ids, Eola1, Mtm1, Mtmr1, Gm14684, Bcap31,
Abcd1, Arhgap4, Naa10, Flna, Rpl10, Gm14846, Atp6ap1, Gdi1, Fam50a, Lage3, ENSMUSG00000015290, Slc10a3, Ikbkg, Gab3, Dkc1, Vbp1, Prrg1, Pcyt1b, Pdk3, Zfx, Klhl15, Pfn5, Las1l, Gm9051, Mir223hg,
Mir223, Eda2r, Yipf6, Il2rg, ENSMUSG00000092463, Zmym3, Nono, Ogt, Cxcr3, Pin4, Ercc6l, Rps4x, Hdac8, Gm14848, Jpx, ENSMUSG00000099189, Rlim, Abcb7, Uprt, Cox7b, Tlr13, Cysltr1, P2ry10, Chmp1b2, Tent5d,
Hmgn5, Sh3bgrl, Tasl2, Apool, Diaph2, Gm7781, Cstf2, Cenpi, Timm8a1, Rpl36a, Gla, Hnrnph2, Gprasp1, Armcx5, Tceal8, Rnf128, Tbc1d8b, Prps1, Tsc22d3, Nxt2, Gm15062, Apex2, Gnl3l, Phf8, Huwe1,
ENSMUSG00000084637, Kdm5c, Tspyl2, Mageh1, 9530051G07Rik, ENSMUSG00000077743, Sms, Eif1ax, Sh3kbp1, Pdha1, ENSMUSG00000080394, Gm23786, Rbbp7, Siah1b, Bmx, Piga, Gemin8, Rab9, Tceanc, Tmsb4x, Gm15261, Hccs, Gm15246
